Organism: Bos taurus
Source: Gene Ontology annotations
Aspect: cellular component
Evidence codes: IBA biological aspect of ancestor

Genes annotated directly (2):
- SUCLA2: part of, IBA
- SUCLG2: part of, IBA

Further genes annotated to more specific terms (1):
SUCLG1

GO term: succinate-CoA ligase complex
A heterodimeric enzyme complex, usually composed of an alpha and beta chain. Functions in the TCA cycle, hydrolyzing succinyl-CoA into succinate and CoA, thereby forming ATP or GTP.
Identifier: GO:0042709
Parent terms: is a tricarboxylic acid cycle heteromeric enzyme complex
Child terms with annotated genes: succinate-CoA ligase complex (ADP-forming) (1); succinate-CoA ligase complex (GDP-forming) (1)
